Gene set: 20166207-Table7
Species: Homo sapiens
Database: Harmonizome dataset GeneSigDB Published Gene Signatures
Study: PMID:20166207
Link: http://genesigdb.org/genesigdb/signaturedetail.jsp?signatureId=20166207-Table7
Set type: PubMedID
Association: gene-PubMedID associations by PubMedID of publication reporting gene signature
Measurement: association by data aggregation

Genes (29):
- ACTN1 (actinin alpha 1)
- ACVR1B (activin A receptor type 1B)
- BTAF1 (B-TFIID TATA-box binding protein associated factor 1)
- CCNG1 (cyclin G1)
- CCNG2 (cyclin G2)
- COL10A1 (collagen type X alpha 1 chain)
- CREB1 (cAMP responsive element binding protein 1)
- CSNK1A1L (casein kinase 1 alpha 1 like)
- CSNK1G3 (casein kinase 1 gamma 3)
- CTBP2 (C-terminal binding protein 2)
- EPAS1 (endothelial PAS domain protein 1)
- EVX1 (even-skipped homeobox 1)
- GDF9 (growth differentiation factor 9)
- HESX1 (HESX homeobox 1)
- HOXB7 (homeobox B7)
- MLLT10 (MLLT10 histone lysine methyltransferase DOT1L cofactor)
- NFE2 (nuclear factor, erythroid 2)
- PRKAB2 (protein kinase AMP-activated non-catalytic subunit beta 2)
- RAB28 (RAB28, member RAS oncogene family)
- RRAS2 (RAS related 2)
- SIAH1 (siah E3 ubiquitin protein ligase 1)
- SMARCA5 (SNF2 related chromatin remodeling ATPase 5)
- SMURF2 (SMAD specific E3 ubiquitin protein ligase 2)
- SUMO1 (small ubiquitin like modifier 1)
- TNFRSF10A (TNF receptor superfamily member 10a)
- UBE2E1 (ubiquitin conjugating enzyme E2 E1)
- UBE2NL (ubiquitin conjugating enzyme E2 N like (gene/pseudogene))
- UBE3A (ubiquitin protein ligase E3A)
- VWF (von Willebrand factor)
